# PMC6139250 F1

Organism: Homo sapiens
Source: Enrichr library PFOCR Pathways 2023
Set type: genes read from a pathway figure of a published paper
Resource: https://pfocr.wikipathways.org/

Genes (17):
- BCR (BCR activator of RhoGEF and GTPase)
- CCND1 (cyclin D1)
- CD40 (CD40 molecule)
- CDK2 (cyclin dependent kinase 2)
- CXCL1 (C-X-C motif chemokine ligand 1)
- CXCL8 (C-X-C motif chemokine ligand 8)
- ICAM1 (intercellular adhesion molecule 1)
- MMP2 (matrix metallopeptidase 2)
- MMP9 (matrix metallopeptidase 9)
- MYC (MYC proto-oncogene, bHLH transcription factor)
- RELA (RELA proto-oncogene, NF-kB subunit)
- RELB (RELB proto-oncogene, NF-kB subunit)
- TNF (tumor necrosis factor)
- TRAF1 (TNF receptor associated factor 1)
- TRAF2 (TNF receptor associated factor 2)
- VCAM1 (vascular cell adhesion molecule 1)
- XIAP (X-linked inhibitor of apoptosis)

Study: PMC6139250
